ZNF143 GM12878 HG19
Homo sapiens, ChEA3, ENCODE ChIP-seq library

Content: genes bound by the factor in one ENCODE ChIP-seq experiment

Putative targets (1845):
PRAME, ZBED8L, FEM1B, FAM171B, CYB5R1, CCDC107, PARP1, GSTK1, RAD9A, PALM3, ZNF564, HDHD2, CSTF3, AVL9, NAA16, NEU1, EMC2, BZW1, CALM1, SLC30A9, SLC9A6, OVCA2, CHD6, MRPL47, GPD1L,
VPS28, BBS4, TMBIM1, DNAJC19, PPP1R12B, ZNF580, NFYB, EPHX2, TAF4B, MYO9A, NME1, DNAJB14, SCFD1, KIDINS220, TBC1D23, EPN1, RANBP2, RETSAT, LLGL1, EDC4, ZFYVE27, CBR1, NAF1, PLS1, DRC2,
CADM1, TAF2, THUMPD3, PARK7, SYP, EIF4G1, ABCA17P, FOXO1, FAM110A, SLC12A7, SMTN, ALG8, STXBP2, TMC4, H2AC25, COX7C, NUDC, TMED7-TICAM2, CHMP4C, CENPE, MT1E, RTN4IP1, OGFRL1, BAK1, UBQLN2,
ZNF600, PTPRN2, DHDDS, SPATS2, PER1, CTSC, NOC3L, SLC25A46, ABT1, SCLY, RUNDC1, MIR3939, BSCL2, NDUFB10, PABIR2, ST3GAL5, TRAF3IP3, CREBBP, ZNF264, CLYBL, MIR423, HSDL2, EIF2B1, KBTBD6, SMG8,
THAP7, WDR59, TPRKB, F5, SAMSN1, GNS, BAG5, CD300A, NOP2, ZNF557, TOR1AIP2, GATC, OFD1, ZNF28, AKAP8, TBCE, TMEM147, CFP, ANAPC1, MEAF6, TBX21, RBM34, YTHDC1, EFCAB7, CELF1,
TLR6, HSDL1, AK1, VPS13B, SNHG3, BPGM, TMEM97, TANC1, ZNF780B, PRR13, PPIE, NENF, LEPROT, MAPT, DCAF11, DCAF6, XYLT2, EZH2, PPFIBP1, ARCN1, UPRT, DUSP14, ILDR1, LSM4, DPH7,
SAFB2, ZNF251, PDCD7, DLEC1, IQGAP3, HSF2BP, PRPF31, POU4F1, CD101, CCDC88B, ZNF267, GIGYF2, MRPL36, KIAA0753, GALNT14, NTAQ1, ACSL1, SLC7A5, COX6B1, LUC7L3, BTLA, SNRPD3, ATP5F1D, KCTD18, H2AZ1,
PCCA, RPL10A, ZNF562, PLA2G6, POLR2J2, ECE1, DPH3, UCK1, TTC39B, MMP10, GAN, MIR1538, SCPEP1, BAG3, SLC31A1, OSGIN1, NUDT18, MINDY1, ZFAND2B, TTC21A, WDR73, COQ10A, PFDN5, ARHGAP4, ELMOD3,
SAR1B, RTP4, GPX4, SDAD1, VOPP1, GNAI3, RBBP6, MOB1B, FDPS, KCNMA1, DUS2, MED6, CENPO, TIMM10B, LRRC8C, HAUS8, HDAC2, MIOS, H4C8, CENPV, GOT2, GBP2, TELO2, CNIH4, POLR2D,
TICAM1, AGBL2, MIR22, MED12, PSMD10, TAB1, DNAJC11, JMJD7, SNHG12, TPD52L1, MARS2, FAM151B, STARD4, LY6E, EFHC1, ATP6AP1, EIF1B, CDC42SE2, ADAT1, VANGL1, CCL22, CD99P1, IFT57, UBE2F-SCLY, TPR,
ARL6IP1, DGKI, ZNF781, ZNF829, ERF, TOMM22, HNRNPUL1, DNAJC30, PLEKHM3, TERF2, UBXN2B, SLC27A2, TMEM91, IFNGR1, RELCH, NRSN2, YJU2, COX5A, AP3M2, DDAH2, GEMIN5, LRRC8B, UNC93B1, LEMD2, TBC1D13,
POLR2C, SYNGR1, GPRC5B, VPS33A, PRICKLE2, RPAP2, NRP2, DYRK3, TBC1D8B, FANCM, RIDA, DPM3, SMAGP, SLC30A6, SPA17, PEDS1-UBE2V1, DXO, H3C3, IL11RA, SSX2IP, SLC30A5, TNFRSF12A, ISM1, PKIB, TMED10,
MTHFD1L, STOM, TOMM5, ZNF684, IGFLR1, TTC27, SNAPC1, RBM17, UBE2V1, ACP2, NFE2L2, TTC32, TUBA1A, PMPCB, EPG5, NUDT22, NPEPPS, MRPL20, EMC6, SEMA6A, PLOD3, ZNF337, CLASRP, GJC3, EFR3B,
CSTB, PPIEL, SPI1, TMEM79, NSMCE1, SRGAP1, PSMG4, ALG12, AP1S1, ZNF254, PMEL, ZBED1, WDR53, TOM1L1, ZMYND12, RAD52, MIA3, IPO4, NUP43, ZNF610, ZNF500, RNF144A, COX18, ZNF384, STXBP5L,
UFSP1, CYB5R2, POLR2J3, ZRSR2, WASHC2A, GPSM2, SLC1A5, UBR3, SPOPL, HOOK2, GRWD1, PSMD4, GAMT, ZNF506, NAA30, INPP5B, EFCAB10, ZNF317, IFI44L, CIMAP1B, NEXMIF, DGKQ, AGPAT1, SLC3A2, FEN1,
GNL2, LAP3, HARS2, SGO2, XRN1, MED21, NEIL3, METTL1, NUAK2, DRAP1, NTAN1, GABARAP, RRP7BP, MMAA, ZDHHC4, SLC9A9, S100A13, CDK2, SLC16A9, AEN, BCDIN3D, SLC46A1, FZD4, ZNF709, CALU,
HOTAIRM1, THAP12, EXOSC3, SOWAHA, ANO9, SUPT16H, PRKAR2A, TMEM184A, NXF1, NKIRAS2, PUF60, RPL7A, IRAG1-AS1, SORBS1, SRP19, LRRK2, NPHP3-AS1, SLC9A5, CPLX3, EIF2AK4, TSPYL4, CASP8, ZNF724, MLF1, AAMP,
ZNF571, NDUFB3, PLXNC1, ZNF329, IFT22, HOOK1, APOL1, ATG14, ITGAM, CIB2, VWA5A, MARVELD3, UTP23, EMC3, DDX51, B4GALNT1, CCDC121, APBB3, TEKT1, RSAD1, DCP1B, PRPF18, ZBTB43, TRIM14, ELL3,
ARHGAP30, HBP1, IMPDH2, PPP3CC, GATA3, RPAP1, EAF2, TAF1A, BLOC1S1, CDCA5, PLRG1, EIF2B4, FBXW8, ACADSB, RING1, PLXNA3, SRSF1, AGAP2, HES1, PNPLA6, ATN1, ACOT9, STMN1, TRAPPC4, SNHG6,
CALCRL, NR2C2AP, ZNF619, DHRSX, ARHGAP12, LAMP1, ABL2, MED18, FBXO34, P4HTM, NUP133, STAT5B, TMEM184B, RAB24, ORC5, SHISA5, LINC00954, NSMF, METAP1D, IFT46, ERLIN2, DUSP5, NAPB, AMPD2, SNORA17A,
TUFT1, SUPV3L1, JMJD7-PLA2G4B, TMEM14A, IFI44, TRIM25, ZNF502, NDUFA2, HEXA, ITGB7, P3H1, RGS16, YME1L1, LYPD5, CDC42, LUZP6, ZNF280C, PATJ, PSMD7, RAD51AP2, OPLAH, ARFIP1, MRPS18C, NHP2, GORASP1,
ZNF233, MAGOHB, YKT6, BMI1, ADA, RPL23, OTUD6B, CPSF1, LOH12CR2, GTF2A2, QTRT1, DDB2, RAF1, CTU2, EVL, ACTR6, CUEDC1, RPS7, CEND1, PIP4K2C, STX1A, RPLP0, RND1, RNF114, TNPO2,
ARL8B, OBI1, WWP2, RPUSD3, OST4, RABL2A, HINFP, PDCD5, CYC1, NOM1, C2CD3, TMEM94, BCL2L2, CDC42SE1, HERC3, CST3, NDUFA6, TRAPPC3, FDX2, SUMF2, KDM5A, GALNT4, GNA13, DCUN1D2, LRRC57,
EGR4, NUDCD1, ABHD1, METTL3, NELFA, LAMTOR3, CLEC17A, ATP6V1H, SEC14L1, SRPK1, CRYBB2P1, RPL24, ATRN, SERAC1, PDIA6, WASHC2C, STAG3L4, CCNB1, ACADVL, EIF3I, AGPS, SEMA4A, ZNF235, ATPAF1, NIPSNAP3B,
CELSR3, GPAA1, TP53I11, MFSD2A, STK4, VPS4B, NADSYN1, CCT8, DHRS7B, RALGAPA1, ADRB2, GLUL, PAM16, UROD, ATP2A3, MAN1B1, SLC16A14, SLFN5, SCAND2P, PIK3R6, CKAP5, TNFSF10, WIPI2, UNC119, DARS2,
CAMK4, TSLIG3A, POLR2K, NPLOC4, TYRO3, SLC25A24, TMEM140, ULK2, PSMD14, MAN2A1, DAB1, ZNF785, HCK, NUP107, TMEM185B, PYGO2, ERCC3, GHDC, PSME3IP1, EHD4, CD69, CSKMT, GMPR, PSAT1, SEC13,
MAF1, RHEBL1, MUL1, SOCS4, AP4M1, NXN, SPC25, RPS6, MARCHF6, KLHL6, ZNF563, TMEM158, HAT1, VCPIP1, LRIG2, SNX24, H1-4, DENND2C, SDC1, STEAP1B, MZT2B, ITCH, ZNF493, DCTN1, PRDM1,
TRMT10B, UBXN1, RPN1, GRM1, CDIPT, ABCB9, COXFA4, ETV3, CCNI, TRIM62, SPATA4, CNP, LONP2, FNDC1, STEAP3, TNPO1, FAHD2A, TTC23, BRCA1, YES1, FKTN, FPGT-TNNI3K, RTL8A, CBX8, APOO,
EEF1A1, METTL2A, SBNO2, WDR55, ZNF841, PIGL, GOLM2, TIMMDC1, ANGPTL6, MOK, CYTH2, NFS1, ZFP82, RNFT2, NCF4, SDHAP2, ASB7, SERPINB9, UBB, CHD9, POMZP3, POLR2F, HUS1, PIK3R5, SPIB,
NCK2, PFDN4, PPP6R2, THAP5, TSN, TONSL, CD86, GPATCH4, OSBP, EXD2, PDLIM7, TRIM68, EPHB1, FOS, RBM12B, OCIAD1, MAP3K20, NDUFA13, EVI2B, TCEAL8, GNAL, SNX13, MTPN, GTF3C5, ZNF589,
DGCR6L, TRMT2A, ZFP36, IRF5, MAP1LC3B, PPM1D, RPS20, ZNF354B, NUDT1, MVD, MARK3, LRPAP1, NUP42, ADCK2, TEX264, FBXL6, S1PR4, PTK2B, CHURC1-FNTB, CETN3, ORAI2, GPR180, TCHP, TBX1, TMEM53,
FKBP1A, TMEM38A, CD81, SNAPIN, RUSC1, ZNF573, LRRIQ1, FOXJ2, MINK1, FOXRED2, UEVLD, PMPCA, GABARAPL2, HBS1L, G6PC3, CHRNB4, MIR4647, SNCB, MGAT2, UBE2T, TTC8, TCEAL4, TRIP6, NET1, SNRNP27,
PRKCE, NBAS, THYN1, RCN2, IP6K2, TENT2, IQCC, POLR3C, TMEM9, ZNF443, TFRC, TRIAP1, MAN2B2, ZNF461, FAM13A, RAP2C, KCNJ11, FSD1, RAD18, COQ5, TIMP1, DDX60L, KBTBD8, ETF1, ATP5MF,
TLCD5, BCAS4, GTF2H5, LHX3, SERINC3, CIAO1, ZDHHC20, ATG9A, MT1DP, IDH2, RUBCNL, NDUFS8, MED28, ZNF836, PRMT7, WDR18, ANKRD13C, RBL2, IGSF8, ZNF239, ATG4C, RNF170, PEX6, WDR82, CEP192,
PSIP1, MCPH1, MAPKAP1, LIX1, MIR718, SAE1, KCTD13, ZNF419, UBXN8, TTBK1, ETV1, DNTTIP2, ZNF169, RAB2A, ATP6V1C1, ABCA2, HIGD2B, MAP3K5, EEF1B2, IFIT1, BCKDHB, ZNF37BP, PDXK, USP13, STN1,
POLDIP2, SETX, HNRNPH2, PORCN, NOCT, SPPL2B, TRAPPC5, NDOR1, NKAPP1, NOL8, MSRB2, TOR1B, INTS12, HDHD5-AS1, CPD, RNU11, ACADS, BCL11A, PCNX2, NUDT16, ARFGAP2, DDX55, POMT2, ZMYM1, COG8,
METTL2B, PIGG, GTPBP3, COQ10B, PSMC1, LCK, TRIT1, CENPL, UFL1, CUL9, SLC75A1, ACO1, LCP2, THSD1P1, ZNF433, CENPC, NCKAP1L, CTSD, VRK1, USP39, PAPOLA, TMEM138, DCLRE1C, RERG, TCEA1,
BPNT2, GEMIN2, TALDO1, ZFAND5, DDHD2, IRF8, LRRC59, RNF181, SPSB1, COX10, DENR, EIF3M, PRELID3A, CHERP, IMPDH1, CHCHD5, DDX47, WDR31, MAK, TINF2, DEF6, ZNF30, ELOVL7, PICK1, HLA-E,
PYCR2, MIR4645, IFT43, SACM1L, FBXO21, HPCAL1, ZNF324B, TIAM1, SMAD3, ZKSCAN3, CCAR1, RAB5B, COPS9, GBGT1, NSL1, FPGT, MED1, HSF2, ZSCAN23, PSMB10, VAT1, TENT4B, AGGF1, DUSP22, SMOX,
GATD1, PSMC3IP, DCAF16, EHD1, TIMM9, STAMBP, GSTZ1, ZNF714, SHCBP1, IDS, PREP, ATP5MF-PTCD1, GLTP, ZNF48, TRMT10C, MORC2-AS1, MOXD1, EXOC2, FBXO28, GIPR, RPL29, HIVEP1, ORAI3, ANAPC7, KCNJ2-AS1,
CLEC2D, PREB, BMS1P4, PMF1, FBH1, RPS6KA1, WDR13, MPI, ABCB6, SSR2, AGL, NACC2, CALCOCO1, DDX20, BICRA, GPATCH3, ENOX2, UTP6, CBLN2, STOML2, PLPPR2, HIBADH, GFOD3P, CUTA, EEF1G,
LAMP2, BTN2A1, CENPW, ARMC7, LYL1, MIR9-1, TGFB1, ZNF205, SLC25A53, UBE3D, AMN1, NR2C1, LINC00336, ZNF445, ANGEL1, APTX, SMIM26, SMG1, FAM66C, SLC22A5, JMJD4, ARFGAP1, MIGA1, MROCKI, PANX1,
RBM23, GSEC, USP10, NDUFV2, VTRNA1-3, PRPF8, SPAG8, TENT5C, MARS1, LINC00115, YAP1, NUDT12, PABIR3, CCT6A, SLC49A4, USP45, COXFA4L2, SLC66A1, SHQ1, COX11, ZNF174, NOP10, MAPKBP1, NAGA, SLC31A2,
LIG4, ABCA11P, ZNF837, ITPRIPL1, SKIC3, CCT4, APRT, CENPH, ZRANB3, TAFA2, AHCYL1, PTPRK, PPHLN1, CCDC137, ZSCAN12, ADORA2A, TUBE1, RCN1, VPS11, LHFPL1, CD79A, KIFC3, MRPS35, GCN1, FRMD4B,
ELOVL6, PAXBP1, DONSON, ARSG, TRIM56, VEZF1, TTC9B, AKR1B15, CFAP53, SMC5, FBXO43, COG2, FKBP1A-SDCBP2, TMEM170A, ZC3HC1, POLDIP3, HSD17B11, ILKAP, STING1, ZNF283, INTS5, DGKE, EHD2, MNAT1, ADAM15,
PCGF6, TXNL1, TRMT6, MBTPS2, AZIN2, PERP, TGFB3, TMF1, CLU, RPL9, CACNB4, ZMAT5, PRKAA1, CCDC34, FANCE, FAM111A, TMEM120A, TNFRSF1B, MTMR3, TMEM277P, UNC50, ZDBF2, POF1B, GRINA, C2CD4A,
LMTK2, KLHL21, YIPF3, ACOT7, BCL2L2-PABPN1, THOC2, BEX4, GAR1, NBEAL2, CALB1, L3MBTL4, FARSA, BIRC3, MIR3175, CCNG1, MIR3178, NAT10, ESYT2, ASPM, OGFOD2, CWC15, NDUFB6, CRLF2, XRCC5, RPS4X,
MED9, MSANTD4, ZDHHC9, SLTM, TOMM20, ZBTB20, SAP30L-AS1, ING3, PMF1-BGLAP, H4C6, MRPL52, DNAJC8, VPS33B, PLEKHO1, MFSD11, CCDC43, EHD3, HNRNPA1L2, PSPC1, PET117, AFG3L2, NXPE3, DNASE2, TUBB2B, PPP4R2,
RFXAP, GSTM4, MTCP1, CLK2, MRE11, NOAZFP, CALR3, TBC1D30, RPL35A, TBC1D2, CAD, NUP153, DNAAF11, RBM5, SIL1, IER5L, VTRNA1-2, MAGEH1, EDC3, SLC43A1, LRRC61, COMMD4, CNBP, CSNK1A1, MNMIP1,
GHRL, VPS41, HEG1, LHFPL5, MRPL37, DEPDC4, RBM28, CDC23, RCC2, EXD3, BORCS5, DCAF5, ZNF397, SLC39A11, FAS, FAM168B, DGCR8, SENP2, PTGR2, ULK3, GSTM2, PRKRIP1, FGD2, TRIB2, CEBPZ,
ATM, RFC5, ASPH, TAF9B, FAM234B, TTC4, PSMC5, L3MBTL1, SDF4, LSM7, CSF1, GATB, CWF19L2, UACA, METTL16, ATG10, TMEM214, CKAP4, CD74, DIMT1, CEP170, SPOP, USF3, ZNF354A, SLC25A16,
PGBD1, EIF3G, HSPA2, SH2D3C, MARF1, ADPRS, ARRDC1, SAAL1, NKAP, MIR3180-4, MRPS12, DDIT4, CLEC7A, CD46, SEPTIN6, FANCL, SELENOO, GPAM, DNAJC17, ZNF615, TRAK2, EIF1B-AS1, SACK1G, MIR155, GLIPR1,
GDI2, ZBTB26, DNM3, B3GAT3, EIF2B2, ZNF76, UPF3B, ZNF845, DTYMK, PJA1, DNASE1L1, GPR160, MVK, ACER2, ZNF234, TMED7, TMSB15B, ZNF180, NSUN5, GAK, NDST3, PPP6C, TMOD4, DGUOK, HAUS4,
CHIC2, PSMA2, CALHM2, RNF207, DHX37, POLR2B, NCBP1, SOAT1, CDC42EP2, AMFR, RPS3, UQCRC1, IDH3G, DNAH14, COA5, POLL, MRPS33, PLCG1, ACTR3C, NCBP2, MPHOSPH6, BACH2, SLC17A9, SEC63, RPS26,
SEPTIN7P2, SLC36A1, FBXO3, UBL7, NEK5, NISCH, ATP13A2, UBA6-DT, ZFAT-AS1, MARK2, NOC2L, ALG1, GLIPR1L2, MIR636, ARAP2, WRAP73, CMC4, BBX, ZNF707, RPUSD2, UBE2K, NBEAL1, GGA2, LIN7B, TMEM41B,
UTP20, PI4K2A, PIK3R4, RAB2B, NEURL2, SCAF4, NUFIP1, APOOL, IK, CCBE1, POLH, DNAJC28, CHST12, UNKL, ERRFI1, ANKRD12, DHX58, DUSP11, MBD3, CYTH4, AMOT, RBX1, LNPK, KIAA1191, PRMT9,
EBPL, CFAP36, SF3A3, CDC42EP3, WDR83, TP53TG1, MED16, ZCRB1, PRPF6, ARHGAP44, PCLAF, ASNSD1, VTA1, MTMR8, TRIM61, PAICS, AKAP7, ANKMY2, BRWD1, MRPS10, SMYD2, MKNK1, SIKE1, GGH, PML,
SRP9, MTERF2, PXMP4, MGLL, CCDC7, CDKAL1, PISD, DPY19L4, ANKRD63, TXNDC17, H1-5, TMEM51, CEP76, RPS9, CEP120, TOMM6, GMPR2, RHBDD2, TOR1A, HSPA9, ISCU, GNPTG, DNAAF1, VAC14, ZNF839,
ZNF696, TSSK3, QARS, LINC00173, ALKBH4, PRR16, RNF8, CBLB, PDLIM2, KIAA1586, EXOSC4, COPS6, SP2, DVL2, CCDC28B, GEMIN7, METTL18, CYLD, CSRNP2, MRPS21, HNRNPM, EXOC7, PPFIA1, MAP1S, STAP1,
ZNG1A, INPP4A, METTL27, SNHG20, UBXN7, RSBN1, PPP1CC, GTPBP10, ACSF3, PTCD2, KCTD5, ZC3H10, RDH11, NOP53, MSL2, RTN3, PI4KA, RCC1, GNAS-AS1, MAP3K13, PNRC1, PMS1, RHOA, DIAPH2, TMEM101,
TMEM156, EIF4A2, H2AC12, ZNF14, FADD, IGDCC4, DHRS1, ATP5F1B, TLR10, MCAM, ADAM28, MLX, DENND3, YWHAB, CDC37, ZNF843, RFESD, HDAC10, JPX, PGRMC1, NUP58, ZNF92, VPS8, PABPC1L, TTBK2,
ZNF844, SP110, ADNP2, TMEM234, AP2A2, ARL8A, CYBRD1, DCP1A, NARS1, SLC7A6OS, PEDS1, CHAF1B, H3C8, MRPL38, PDCD2L, GIT2, DRC7, MEST, CTDSPL2, DNAJC24, COMMD9, EIF4A3, SFXN3, ZNF197, SPG21,
SMARCD3, RPS23, STARD5, TPST2, GPS1, MIEF1, CSNK1G3, SLC19A1, ING5, MECR, GOPC, H4C9, VGF, COX16, WDR24, KIF16B, DUSP4, STK36, GASK1A, ZNF222, AKIRIN2, CDCA7L, PRMT3, RBM12, ZSWIM2,
TKFC, MAVS, NAGPA, PRIM2, PADI2, TRIM37, CEP85, NUP160, PHF6, RNF11, RANGAP1, USP22, ZKSCAN7, SPATA7, XPO4, TMEM106C, ZNF41, DMAP1, SRGN, BOLA3-DT, TFIP11, GFI1, MYL12A, TRAP1, ATP5F1C,
IQCH, ZNF468, AGO3, ZNF815P, MFSD1, EIF3J, NIPSNAP2, ERMAP, ACAD9, RNF141, VPS53, GUK1, TOGARAM1, PSMB6, ARL1, TTC1, ATXN7L3B, TMEM33, RAD50, MRPL43, SCAND3, CRLS1, LMAN2, ZNF652, ZC3H12A,
CNNM3, FASTKD3, DDX59, TRAPPC2L, KANSL2, RAP1A, MRPL3, GGNBP2, CWC25, IPPK, CCZ1, PSAP, ZNF695, GGCT, SPAG5-AS1, HECTD3, ZNF680, GORAB, LINC00240, UTP18, ZMAT1, BRF2, BIRC5, ORC3, MOCS1,
EXO5, MRM2, PLBD2, CHURC1, ALDOA, METTL22, CHCHD6, RFX2, PRICKLE1, AFF4, CYFIP2, ALS2, ACAP1, RPS19BP1, PIAS3, CDC50A, SLC25A32, NDUFAF3, MED30, EMG1, ANKRD20A11P, GLI4, PRKN, HIGD1A, EPB41,
RAD51C, CCDC22, ARHGAP45, MPV17, YBX3, CTDSP2, FRMD8, UBE2E3, ANO10, SPRYD4, PEX19, MRI1, H2AC6, NABP1, NMNAT3, SEC22B, AICDA, ZNF485, EEFSEC, ESPL1, MED23, PCGF5, PRMT5, LCLAT1, EIF1AX,
EPAS1, TMEM14C, SBDS, SDHA, SPICE1, OCIAD2, SZT2, UNC45A, DOCK4, LIG1, MIF, KCTD17, HIF1AN, ICMT, CD44, IFFO1, CEACAM1, TRUB1, ZNF501, SEZ6, PNPT1, SELENOK, RIC3, IFT56, ABLIM3,
KIAA0513, ARMCX6, EIF4EBP3, EIF2S2, EXOC6B, BCAS2, NDUFV3, AASDH, IL12RB1, LETM2, TXLNB, ZNF669, MAST1, TCEANC, CPNE1, RGS14, FAM43A, GSPT2, NDUFA12, DHRS11, RPRM, CBLL1, DMAC2L, MAGOH, TTLL7,
NEK10, GCC2, WIZ, CTC1, MAP3K7, TIMM17A, COG6, RETREG3, MLF2, CERS6, OAF, UBE2D1, FBXL9P, MSRB1, LRRTM3, RPGR, MIR3714, RPS15A, EDEM3, CCDC57, ARHGAP24, FAM66B, ZNF513, ISOC1, XRRA1,
TACO1, PPM1L, VPS37B, API5, XTBD1, SUMF1, CD244, ZNF292, OGFOD1, SYF2, ZNF286B, ERCC5, DENND10P1, RRP7A, ZNF346, NPM3, VPS25, SMAD5, PHAX, NUP54, PAPSS1, MRPS18A, GRIK4, TNKS2, GRK4,
AREL1, CHCHD3, EIF3K, SLC38A7, MTX3, ZNF484, DNMBP, TSPAN15, MAGT1, MRPS24, SBDSP1, ZBTB33, RGS7BP, EYA3, B4GALT1, MANBAL, SCRN2, SLC25A3, LRGUK, H3C2, MCU, CD93, NPRL2, PAFAH2, SLC52A2,
ARL10, MRPS16, HACD4, CHN1, PPM1F, EDEM2, PRDX3, KLHDC4, HMGN5, RPL14, HS1BP3, TXNRD1, SRRM3, NHLRC3, MRS2, STYXL1, BTBD7, NCKAP1, RELT, PIH1D2
